Organism: Homo sapiens
Source: miEAA, GO Annotations indirect mature

microRNAs (65):
hsa-miR-106a-3p hsa-miR-106a-5p hsa-miR-106b-5p hsa-miR-1206 hsa-miR-1243 hsa-miR-1261 hsa-miR-129-1-3p hsa-miR-129-2-3p hsa-miR-1301-3p hsa-miR-130a-3p hsa-miR-130b-3p hsa-miR-148b-3p hsa-miR-151a-3p hsa-miR-17-5p hsa-miR-183-5p hsa-miR-186-5p hsa-miR-196b-5p hsa-miR-20a-5p hsa-miR-20b-5p hsa-miR-26b-5p hsa-miR-301a-3p hsa-miR-301b-3p hsa-miR-3121-5p hsa-miR-3133 hsa-miR-335-5p
hsa-miR-365a-3p hsa-miR-365b-3p hsa-miR-3666 hsa-miR-4266 hsa-miR-4276 hsa-miR-4295 hsa-miR-4463 hsa-miR-4499 hsa-miR-452-3p hsa-miR-454-3p hsa-miR-4633-5p hsa-miR-4641 hsa-miR-4695-5p hsa-miR-4779 hsa-miR-500a-5p hsa-miR-501-5p hsa-miR-5047 hsa-miR-5094 hsa-miR-5190 hsa-miR-519a-3p hsa-miR-519b-3p hsa-miR-519c-3p hsa-miR-519d-3p hsa-miR-526b-3p hsa-miR-532-5p
hsa-miR-5583-3p hsa-miR-5700 hsa-miR-651-5p hsa-miR-6512-3p hsa-miR-6514-3p hsa-miR-6516-3p hsa-miR-6516-5p hsa-miR-6720-5p hsa-miR-6796-3p hsa-miR-6811-3p hsa-miR-7156-3p hsa-miR-9-5p hsa-miR-93-5p hsa-miR-99a-3p hsa-miR-99b-3p

microRNA set: MHC class I protein complex binding (GO:0023024)
